GO term: beta-alanine transport
Species: Rattus norvegicus
Database: Gene Ontology annotations
Description: The directed movement of beta-alanine, 3-aminopropanoic acid, into, out of or within a cell, or between cells, by means of some agent such as a transporter or pore.
Identifier: GO:0001762
Parent terms: is a neutral amino acid transport; is a carboxylic acid transport; is a nitrogen compound transport
Aspect: biological process
Evidence codes: IDA direct assay; IEA electronic annotation; ISO sequence orthology

Genes annotated directly (3):
- Slc32a1 (solute carrier family 32 member 1): involved in, IDA PMID:23919636
- Slc6a14 (solute carrier family 6 member 14): involved in, ISO
- Slc6a6 (solute carrier family 6 member 6): involved in, IEA
